Organism: Homo sapiens
Source: Harmonizome dataset HMDB Metabolites of Enzymes
Set type: metabolite
Association: protein-metabolite associations by manual literature curation
Measurement: association by literature curation

Genes (80):
PLSCR4 PITPNM3 PLCG1 ATP10D PITPNM2 PLCD3 PTEN ATP9A ATP8A1 ATP10B PIGU INPP5D ATP11A PIGW PIGY ACAP1 PLSCR5 PITPNM1 PLCH2 PIGN PLCB4 ASAP1 PIGL CAVIN2 PLCE1
PITPNB PLSCR3 PLCG2 PLCB2 PLCXD3 PLCZ1 PIGZ ATP8B1 PISD ATP8B2 PIK3CD PIK3CG PIGX PIGV PLSCR1 PTDSS2 PLCXD1 PIP4P2 PITPNA PITPNC1 ATP11C INPPL1 PLCD4 PLCD1 PLCB1
PLCH1 PIGT PIGA PIGH PLA1A PIGC ATP11B PIGQ PIK3CB PIGG PTDSS1 PIGS PIGF PIGB PLCXD2 PIGO PLTP PREX1 PIK3C3 PIP4P1 TPTE2 PIK3CA ATP10A PLEKHA8 ATP8B4
ATP8A2 PIGM PLSCR2 PLCB3 ATP8B3

Gene list: PIP(16:0/20:3(5Z,8Z,11Z))
Link: http://www.hmdb.ca/metabolites/HMDB09929
